psoriasis 13
Rattus norvegicus, Rat Genome Database disease ontology annotations

A psoriasis that has material basis in variation in the TRAF3IP2 gene on chromosome 6q21.

Identifier: DOID:0111287
Synonyms: psoriasis 13, susceptibility to; Psoriasis Susceptibility 13; PSORS13
Parent terms: is a psoriasis
Evidence codes: ISO sequence orthology

Genes annotated directly (1):
- Traf3ip2 (Traf3 interacting protein 2): susceptibility, ISO from OMIM
